Set: Incomplete Caudal Neuropore Closure MP:0012707
Species: Mus musculus
Database: Enrichr library MGI Mammalian Phenotype Level 4 2024
Set type: genes associated with a phenotype
Resource: http://www.informatics.jax.org/

Genes (11):
- Aldh1a2 (aldehyde dehydrogenase family 1, subfamily A2)
- Arpc5 (actin related protein 2/3 complex, subunit 5)
- Csk (c-src tyrosine kinase)
- Grhl2 (grainyhead like transcription factor 2)
- Mgat1 (mannoside acetylglucosaminyltransferase 1)
- Msgn1 (mesogenin 1)
- Plxnb2 (plexin B2)
- Rab23 (RAB23, member RAS oncogene family)
- Sp8 (trans-acting transcription factor 8)
- T (brachyury, T-box transcription factor T)
- Tulp3 (TUB like protein 3)
